sterol homeostasis
Saccharomyces cerevisiae S288C, Gene Ontology annotations

Any process involved in the maintenance of an internal steady state of sterol within an organism or cell.

Identifier: GO:0055092
Parent terms: is a lipid homeostasis
Aspect: biological process
Evidence codes: IGI genetic interaction; IMP mutant phenotype

Genes annotated directly (6):
- HOI1 (lipid homeostasis maintenance protein HOI1): involved in, IMP PMID:41746219
- PDR18 (ATP-binding cassette multidrug transporter PDR18): involved in, IMP PMID:21831043
- SET1 (histone methyltransferase SET1): involved in, IMP PMID:23382196
- OSH6 (oxysterol-binding protein OSH6): involved in, IMP PMID:16156791
- SPF1 (ion-transporting P-type ATPase SPF1): involved in, IMP PMID:22918956; IMP PMID:30785834
- FMP27 (Fmp27p): acts upstream of or within, IGI with HOB2 PMID:41746219
